Disease: muscular dystrophy-dystroglycanopathy type B6
Species: Xenopus tropicalis
Database: Alliance of Genome Resources disease annotations
Description: A congenital muscular dystrophy characterized by autosomal recessive inheritance of muscular dystrophy with mental retardation and structural brain abnormalities that has material basis in homozygous or compound heterozygous mutation in the LARGE gene on chromosome 22q12.
Identifier: DOID:0110637
Synonyms: congenital muscular dystrophy-dystroglycanopathy with impaired intellectual development, type B6; congenital muscular dystrophy-dystroglycanopathy with mental retardation, type B6; congenital muscular dystrophy, LARGE-related; congenital muscular dystrophy, type 1D; MDC1D; MDDGB6
Parent terms: is a autosomal recessive disease; is a muscular dystrophy-dystroglycanopathy type B; is a intellectual disability
Evidence codes: IEA electronic annotation

Associated genes (1):
- large1 (LARGE xylosyl- and glucuronyltransferase 1): implicated via orthology, IEA based on LARGE1 (Hsa), Large1 (Mmu)
